Organism: Schizosaccharomyces pombe
Source: PomBase single-locus phenotype annotations
Further genes annotated only to more specific terms: 354

Genes whose perturbation gives this phenotype (2):
- swi6 (heterochromatin (HP1) family chromodomain protein Swi6): swi6-sm1 (unknown, Not assayed or wild type, cell growth assay) PMID:18716626
- med15 (mediator complex subunit Med15): med15delta (deletion, Chromatin immunoprecipitation experiment) PMID:20622008

Phenotype: decreased chromatin silencing
A cellular process phenotype observed in the vegetative growth phase of the life cycle in which chromatin silencing is decreased. Chromatin silencing is the observed effect of processes that repress transcription in a region of the genome that is normally assembled into heterochromatin or CENP-A-containing chromatin (the latter is found at the centromere central core).
Identifier: FYPO:0002353
Synonyms: decreased chromatin silencing during vegetative growth; reduced chromatin silencing
Parent terms: is a abnormal chromatin silencing; is a decreased gene silencing
Child terms with annotated genes: decreased chromatin silencing at silent mating-type cassette (98); decreased chromatin silencing at centromere (295); decreased chromatin silencing at rDNA (12); decreased chromatin silencing at subtelomere (70); decreased chromatin silencing at heterochromatin island (5); decreased chromatin silencing at ectopic tethering site (1)
